Organism: Homo sapiens
Source: Harmonizome dataset GO Biological Process Annotations 2025
Set type: biological process
Association: gene-biological process associations from curated gene annotations
Measurement: association by literature curation

Genes (18):
- FGF1 (fibroblast growth factor 1)
- FGF13 (fibroblast growth factor 13)
- FGF4 (fibroblast growth factor 4)
- FGFR1 (fibroblast growth factor receptor 1)
- HSPB1 (heat shock protein family B (small) member 1)
- KDR (kinase insert domain receptor)
- LGMN (legumain)
- NOTCH1 (notch receptor 1)
- P2RX4 (purinergic receptor P2X 4)
- PRKD1 (protein kinase D1)
- PRKD2 (protein kinase D2)
- SEMA5A (semaphorin 5A)
- SLC48A1 (solute carrier family 48 member 1)
- SLTM (SAFB like transcription modulator)
- SMOC2 (SPARC related modular calcium binding 2)
- THBS1 (thrombospondin 1)
- TMSB4X (thymosin beta 4 X-linked)
- VEGFA (vascular endothelial growth factor A)

Gene list: regulation of endothelial cell chemotaxis
Any process that modulates the frequency, rate or extent of endothelial cell chemotaxis. (Gene Ontology, GO_2001026)
Link: http://amigo.geneontology.org/amigo/term/GO:2001026
